Organism: Homo sapiens
Source: miEAA, NPInter precursor

microRNAs (5):
hsa-mir-29c hsa-mir-6838 hsa-mir-196a-2 hsa-mir-98 hsa-mir-107

microRNA set: WEE1
